Notch receptor processing
Xenopus tropicalis, Gene Ontology annotations

The series of successive proteolytic cleavages of the Notch protein, which result in an active form of the receptor.

Identifier: GO:0007220
Synonyms: N receptor processing
Parent terms: is a protein metabolic process
Aspect: biological process
Evidence codes: IBA biological aspect of ancestor; IMP mutant phenotype

Genes annotated directly (4):
- aph1a (aph-1 homolog A, gamma secretase subunit): involved in, IBA
- galnt11 (polypeptide N-acetylgalactosaminyltransferase 11): acts upstream of or within, IMP PMID:24226769
- ncstn (nicastrin): involved in, IBA
- psenen (presenilin enhancer, gamma-secretase subunit): involved in, IBA
